Regulator: mmu-miR-30b-3p
Species: Mus musculus
Database: RegNetwork

Targets (10):
- Mogs (mannosyl-oligosaccharide glucosidase)
- H13 (histocompatibility 13)
- Med1 (mediator complex subunit 1)
- Gpbp1l1 (GC-rich promoter binding protein 1-like 1)
- Gria1 (glutamate receptor, ionotropic, AMPA1 (alpha 1))
- Emc3 (ER membrane protein complex subunit 3)
- Acan (aggrecan)
- Foxa2 (forkhead box A2)
- Dynlt4 (dynein light chain Tctex-type 4)
- Rhcg (Rh family C glycoprotein)
